Organism: Rattus norvegicus
Source: Alliance of Genome Resources disease annotations
Evidence codes: IEA electronic annotation

Associated genes (1):
- Smarcb1 (SWI/SNF related BAF chromatin remodeling complex subunit B1): implicated via orthology, IEA based on SMARCB1 (Hsa)

Disease: rhabdoid tumor predisposition syndrome 1
A rhabdoid tumor predisposition syndrome that has material basis in heterozygous germline mutation in the SMARCB1 gene on chromosome 22q11.
Identifier: DOID:0070618
Synonyms: Brain Tumor, Posterior Fossa, of Infancy, Familial; RTPS1
Parent terms: is a rhabdoid tumor predisposition syndrome
